crossover junction DNA endonuclease activity
Homo sapiens, Gene Ontology annotations

Catalysis of the endonucleolytic cleavage at a junction such as a reciprocal single-stranded crossover between two homologous DNA duplexes (Holliday junction).

Identifier: GO:0008821
Synonyms: crossover junction endodeoxyribonuclease activity; crossover junction endoribonuclease activity; endodeoxyribonuclease RUS activity
Parent terms: is a DNA endonuclease activity, producing 3'-phosphomonoesters
Aspect: molecular function
Evidence codes: IBA biological aspect of ancestor; IDA direct assay; IEA electronic annotation; IMP mutant phenotype

Genes annotated directly (6):
- XRCC3 (X-ray repair cross complementing 3): contributes to, IMP PMID:14716019; IMP PMID:23108668
- SLX1A (structure-specific endonuclease subunit SLX1A): enables, IDA PMID:19595721; IDA PMID:19596235; IDA PMID:19596236; IBA; 1 more
- RAD51C (RAD51 paralog C): contributes to, IMP PMID:14716019; IBA | enables, IEA
- EME1 (essential meiotic structure-specific endonuclease 1): contributes to, IMP (part of resolution of mitotic recombination intermediates) PMID:24813886; IDA PMID:35290797
- GEN1 (GEN1 structure-specific endonuclease): enables, IMP PMID:23108668; IDA PMID:26578604; IDA PMID:26682650; IDA PMID:28049850; 1 more
- MUS81 (MUS81 structure-specific endonuclease subunit): enables, IMP (part of resolution of mitotic recombination intermediates) PMID:24813886; IDA PMID:35290797; IEA; IBA

Shown not to apply (1):
- TEFM (transcription elongation factor, mitochondrial): enables, IDA PMID:21278163
